anaplastic large cell lymphoma
Danio rerio, Alliance of Genome Resources disease annotations

A non-Hodgkin lymphoma involving aberrant T-cells.

Identifier: DOID:0050744
Synonyms: anaplastic large-cell lymphomas; CD30+ Anaplastic Large Cell Lymphoma; CD30 Positive Anaplastic Large Cell Lymphoma; Ki 1 Lymphoma; Ki-1 Lymphomas; Lymphoma, Large-Cell, Ki-1
Parent terms: is a T-cell non-Hodgkin lymphoma
Evidence codes: IEA electronic annotation

Associated genes (5):
- irf4a (interferon regulatory factor 4a): implicated via orthology, IEA based on IRF4 (Hsa)
- irf4b (interferon regulatory factor 4b): implicated via orthology, IEA based on IRF4 (Hsa)
- irf4l (interferon regulatory factor 4 like): implicated via orthology, IEA based on IRF4 (Hsa)
- junba (JunB proto-oncogene, AP-1 transcription factor subunit a): marker via orthology, IEA based on JUNB (Hsa)
- junbb (JunB proto-oncogene, AP-1 transcription factor subunit b): marker via orthology, IEA based on JUNB (Hsa)
